Organism: Caenorhabditis elegans
Source: Gene Ontology annotations
Aspect: biological process
Evidence codes: IBA biological aspect of ancestor; IGI genetic interaction; IMP mutant phenotype

Genes annotated directly (4):
- frm-3 (FYVE, RhoGEF and PH domain-containing protein 6;Moesin/ezrin/radixin homolog 1): involved in, IGI with nlg-1 PMID:26575289; IMP (occurs in body wall muscle cell; has input unc-49) PMID:26575289
- lin-2 (Protein lin-2): involved in, IMP (occurs in body wall muscle cell; has input unc-49) PMID:26575289
- lin-46 (MoeA N-terminal and linker domain-containing protein): involved in, IBA
- moc-1 (MoaB/Mog domain-containing protein): involved in, IBA

GO term: gamma-aminobutyric acid receptor clustering
The receptor clustering process in which gamma-aminobutyric acid (GABA) receptors are localized to distinct domains in the cell membrane.
Identifier: GO:0097112
Synonyms: GABA receptor clustering
Parent terms: is a neurotransmitter-gated ion channel clustering; part of postsynaptic membrane organization
